Organism: Homo sapiens
Source: DisGeNET, all sources
Class: Finding

Score 0.1 to 0.3 (12):
PBX1, REN, KIAA0586, SLC30A9, CILK1, INVS, SARS2, CSPP1, TCTN2, BICC1, CEP290, DZIP1L

Disease: Hyperechogenic kidneys
UMLS: C3275899
